Organism: Rattus norvegicus
Source: Gene Ontology annotations
Aspect: biological process
Evidence codes: IMP mutant phenotype

Genes annotated directly (1):
- Cnr1 (cannabinoid receptor 1): involved in, IMP PMID:17850365

Further genes annotated to more specific terms (12):
Vip, Shh, Ptgdrl1, Drd4, Oxtr, Ednrb, Ptgdr, Ada, Ar, Oxt, P2ry1, P2ry2

GO term: regulation of penile erection
Any process that modulates the rate, frequency or extent of penile erection. Penile erection is the hardening, enlarging and rising of the penis which often occurs in the sexually aroused male and enables sexual intercourse. Achieved by increased inflow of blood into the vessels of erectile tissue, and decreased outflow.
Identifier: GO:0060405
Parent terms: is a regulation of multicellular organismal process; is a regulation of reproductive process
Regulates: regulates penile erection
Child terms with annotated genes: positive regulation of penile erection (11); negative regulation of penile erection (1)
